Organism: Mus musculus (genes given as human orthologs)
Source: Harmonizome dataset ENCODE Histone Modification Site Profiles (part 3 of 4)
Set type: histone modification site profile
Association: gene-histone modification site profile associations by modification of histone near gene in cell line
Measurement: histone DNA-binding by ChIP-seq

Genes, continued:
MAGOHB, MAPK15, MYO18B, HSCB, PPP3CA, BCO2, NEUROD1, PLOD3, EMC1, COL14A1, PIANP, ADSS1, BBIP1, LMAN2, MARCHF5, PLA1A, C7orf25, FOXK2, MPL, KAT7, MIR1193, PPM1G, LRRC63, SLC30A7, EDRF1,
FLT3, CCDC159, BTF3, MAGEH1, HLA-G, SLC43A1, ACAA2, SCARA5, GYS1, CD109, GIMAP6, NONO, ARHGAP26, MLLT1, PITPNM3, BTBD9, PRKAG2, ESAM, RCOR3, MBLAC2, ADCY6, C1D, HSPD1, RP2, LTBP2,
MIDEAS, NEXN, POMT1, DNAH6, DECR1, PRKAR2A, NAA60, AMIGO2, CELA1, BTK, CNIH3, IRF1, CCDC171, CHMP2A, LIFR, HROB, CRYBB1, ACOT4, ANXA3, SDHAF3, SHARPIN, ARL13B, SLC30A4, FGF2, HMCES,
PALD1, ARRDC2, MAP6, IDH3B, KSR2, EVI2A, METRN, HCN3, BRD1, DNAJC2, PCP4L1, CPE, RASL11A, MYH11, AGT, ORAI3, CPQ, GALNT14, C12orf60, MPZL1, NIPAL3, MIR762, SPAG7, ERI3, CDH20,
RIN1, CCER2, ARL8B, KLF4, CDK19, CEP72, CCDC137, BLMH, PHF6, C4orf36, MRPL15, TSLIG3B, RBBP5, CC2D1A, ANKRD16, RGS7BP, AHCY, PTK6, KTI12, PLD1, PLTP, KNOP1, DDX46, SAMTOR, FASTKD2,
NCCRP1, DYRK3, SLC25A13, SIN3A, PTGDR, ATP6AP1, ISCU, CBX6, EIF4G3, FOXQ1, FGF16, CDK20, DOLPP1, SLC12A2, PUM3, APOA1, PCDH17, DNAJC25, SIAH3, H4C1, PHETA2, ACOD1, NR1D2, SLC22A16, NSMCE3,
ABCC10, MSRB3, SLC44A2, CDK15, DNTTIP1, NDUFA3, HSD17B2, PKIA, OSGIN1, ITPA, ELOVL6, HCRTR2, ESPNL, GSDMD, CABLES2, INTS13, GPATCH11, POR, NFX1, GSC2, RIC8B, GRAMD1B, ECD, SPATA13, CABLES1,
ARHGAP8, DNAJC24, HEXB, SACK1F, LSR, LRFN1, EMC6, EHD4, HSPB6, NAA30, RIMS2, GTF2H3, H1-5, AIPL1, SLC20A1, GALNT7, CARMIL3, INTS15, RCC2, CWF19L1, RABEP1, SNORD45B, MAPK8IP3, AFF4, KLHL40,
SH2B2, ABHD4, SIDT1, MAP7D1, RGCC, CALM2, SLC35A5, RAB35, DNER, DCP2, MLH1, KDELR3, PGM2L1, SF3B6, DDX17, ROCK1, HES2, BBS9, DPH5, MDGA2, BRINP2, GSPT1, ASRGL1, ACOX1, PPP2R1A,
RNF144B, SLC25A36, ERGIC1, KCNK6, NLRP6, SPATA19, GPAT4, INSM1, SOX8, RREB1, MESP2, NFRKB, EPSTI1, MIR324, CDC45, C1orf198, RRAGB, ACTR1B, NDUFAF6, MDP1, ARHGAP42, H4C2, PNN, FAXC, FGF8,
C2CD5, SLC29A3, MYLIP, CFAP91, LDHB, LUZP2, KDSR, NPTX1, HNRNPLL, PPM1B, SLC9A2, MIR208A, PCCB, PPIA, RAB34, CCDC88B, ABHD18, DZIP1L, LENG1, DHDDS, ADGRV1, RNF26, CHRD, HSP90AB1, OR13J1,
RETREG2, CNKSR2, SFXN2, CLDN12, SAFB, PSD2, DVL3, MCM9, OSGEP, PHIP, OLFM2, PSIP1, HSD17B8, DGKA, CDH6, RGS7, FANCI, SPOUT1, RBM18, ECE2, PHLDA1, PODNL1, MCRIP2, NKX6-2, SLC25A5,
MMP15, RPP40, DRD4, EIF2B1, COX17, SOCS1, BRD7, ALDH3B1, SEPTIN7, HID1, CNBP, CCP110, CCT7, AZIN2, LTC4S, RBFOX2, SGCB, FKTN, BTAF1, MIR22, GRIN2C, OAS3, DPF3, YJU2, XTBD1,
EGLN3, LIMD2, PDS5B, DBI, HSF1, GABRB2, CBLL1, EIF2AK2, DTWD2, ATP1B2, FSD1L, ITGB5, HS3ST5, ANKRD52, GUCY1A2, PCGF3, ADPRH, PCDHB11, GPATCH1, ASPH, ENTREP1, HOXB2, SF1, OFD1, MMP9,
BACH1, H2AC15, MRPL55, PLP2, EFTUD2, RFLNB, DDT, ABHD1, FRA10AC1, RAB13, ENPEP, FHOD3, NEUROG2, CENPA, ERMARD, SNX12, RGS19, CASP1, HPDL, CCDC93, SFXN5, MAB21L1, IPO5, EXT2, GRIK4,
CAMTA2, FNDC10, RAB27B, GHRHR, DENND6A, PTPN4, LUC7L3, EIF3A, GTF2B, RPS6KA4, MTMR11, HACE1, CWC27, ABCD3, GNPNAT1, PTEN, PCDHB4, MCC, AK7, ILDR2, SKA3, INSL3, SEPTIN2, FGFR4, BNIP2,
EXD2, NOG, C2, ATP7B, CDK5R2, SGSM1, RNLS, MCF2L, DCLK2, GPR171, CLASRP, KYAT1, NOL3, CBLN3, CDK5RAP1, MOXD1, BEST2, PRPF38B, LAMA5, KLHL33, RPUSD2, BET1, FUZ, ANG, FPGS,
H3C10, MAPT, IGSF10, KGD4, CACHD1, ADAMTS13, MIR92B, PPT1, PGM3, OR5C1, NICN1, NOB1, PRKCE, IVD, ASCL1, FSCN1, ABCB1, RCOR2, AEBP2, MAP3K15, ITPR3, HCCS, FAN1, FHIP2B, H2AC6,
CCSER1, RAET1E, PCBP1, POLR3H, MTFR2, PRPH2, SP100, ACTR2, CTNNAL1, COMT, C12orf57, HOXA4, LIG1, SCLY, L2HGDH, LRRN3, HSPB1, MPP4, SLC35A3, DNAL1, CRTC2, BSCL2, HACL2, CYB5D1, PIK3C3,
MKNK1, DTX4, KANSL1L, LPAR1, SCYL2, PCNX2, METTL8, RPL22, DNAAF2, NEFL, SLC31A2, PRKRIP1, SPATA7, MTR, ARHGAP25, CUL3, SH3GLB1, NUBP1, GPC3, MAGEL2, COMMD4, LDLRAD4, PTER, MX1, ATF3,
RAB17, CGREF1, AFF3, PLSCR2, SH3BGRL3, GPN1, AMMECR1, ELP5, ABHD10, CCNC, PIBF1, LAG3, SPATA18, C16orf46, MYRIP, IL4I1, FEZF1, PELP1, ABL2, H2BC14, FAM135A, FARP1, SETD3, NDUFAF2, NUDT21,
PELI1, KBTBD8, ANGPT2, PFDN4, RASGEF1C, MAST1, BCAN, MTRES1, ARHGEF15, CLASP1, DEPDC5, ACSL5, GGA1, RAB4B, OAS2, LEPROT, ATP5MC2, ALCAM, SOST, CKAP4, DPH7, ALG1, KCNV1, RBM43, BRD9,
PTPN6, EPC1, NOA1, EIF4H, FBXO21, FAP, KLF14, NDUFAF3, MIR196B, EAF2, GOLGB1, CPLX1, KIF15, HTATSF1, NUPR1, HDAC10, CNPPD1, FAM53C, HMCN1, LARP1B, CENPL, CHAF1B, BDH2, APOL2, RABGGTA,
PEX1, COTL1, RUBCNL, HEMGN, GDF11, ALDH1L2, LARP1, NME4, RASGEF1A, MKLN1, RUSC1, KCNG1, CEP350, LEKR1, BBLN, MFHAS1, LCP1, EXOC7, FBLN2, IKZF2, IPO9, CTTNBP2, HACD4, SERPINB2, CCNF,
ETNK2, NIT1, BMI1, NPM3, RASIP1, GALNTL6, PLK3, CADPS2, CCDC62, ASNS, E2F5, BNC1, ESF1, SNORD110, FBXO31, ECHS1, MCPH1, MSI2, CLDN11, MTHFD2L, EIF1B, FLT1, NOP53, S100A4, GNAS-AS1,
AQP9, MIER2, SELL, MGAT5, LRRC14B, PAWR, RBIS, C18ORF21, MIR451A, PCYOX1, DNAI2, EIF4EBP2, BEND6, BOLA2, SLX4, NBAS, CDC42SE1, MIR760, LMTK1, HBS1L, PDE1B, RAD21, DNMT1, C15orf40, RPS4X,
NAXE, SCD, DENND4A, DDX49, ANO10, MED13, PRR14, CYCS, MIR25, PPOX, RAB2A, PHF19, CPA6, CDT1, LTB, DBNDD2, ERF, RASA1, C8orf58, IMPA1, MGARP, MOB3B, LSM5, COLEC11, CENPI,
ING4, DUOXA1, SNN, PSMG2, SLC25A11, PDZD11, AGBL2, NFE2, SMPD4, MARK1, CIC, ELMO2, MSTO1, AMER1, BCAT2, DHFR, RBM39, PPP1R35, GAL, SBF2, BLOC1S1, GORAB, OSBPL5, GCK, PRDX6,
N4BP1, GREB1L, KANK1, HMGN5, DHH, GSX2, RGMA, ADK, P4HA2, NDE1, CDKN2AIP, LOC81691, CTNNB1, FN3KRP, COG6, CPLANE2, DOK6, PRRG1, REEP3, BLOC1S3, CDC42EP3, EPHA3, FANCC, ACAD8, SLC1A3,
CRAMP1, GNG5, PELI3, PNPLA8, OR10W1, PTX3, EFNB2, HCFC1, IL10RB, PCMTD1, SMOC2, ELL2, LHX1, ABHD6, COMMD6, CACYBP, RILP, C6orf118, PTPA, FLOT2, CSNK1E, CMTM3, MYNN, HECTD4, ARMH4,
RBMXL2, CCDC181, POLR2D, GGTA1P, GINS4, AFF1, GLI1, RDH12, AFTPH, PPP1R3D, EPHX2, CCT6B, CYP21A2, CDK18, PEX11B, CNOT2, SNX19, NMUR2, GTF2E2, KRTAP9-3, LPCAT2, SLC16A14, CGRRF1, SLC22A5, GBP6,
HELLS, KLHL20, FAM219A, RAMP2, PPP1R13B, PALS1, RFTN1, HOXD1, DCDC2, NPDC1, BIRC2, OSBP, SNORA5C, GNG3, HNRNPA0, DPM2, TERB1, ELAPOR2, POLB, GUSB, ALDH6A1, ANKRD24, ATP6V1H, NAP1L5, SPART,
RTF2, GNE, CARHSP1, DLG4, CFAP43, MZF1, RHBG, CILK1, RFX1, RNF2, SCP2, HAT1, PACSIN3, POLR2B, CREBL2, ASGR2, CYSLTR1, EFR3A, COL24A1, NPSR1, CTNNBIP1, EPN2, SGCZ, PLA2G10, RIMBP3,
KRCC1, BRIP1, SEMA6A, PSENEN, FAM81A, MAIP1, RANBP6, SND1, GPR25, GBA1, PARP4, RPTOR, PRAMEF8, GBF1, CNOT11, ATXN7L3B, NEU3, RASA4, RRAD, FAM53A, PPP4R1, PYCR3, GEMIN8, APP, FOXD1,
REC8, GJA3, CSNK1G1, PCGF1, PDIA4, RSAD2, MTRF1L, DRC2, ATP8B4, ABCB9, PRDM16, SNU13, PRPF3, PLAAT5, LENG9, POLH, P4HA3, SNRNP25, KIF20A, NMUR1, HUS1, B3GNT4, BAIAP2, GMEB1, ACO1,
PON2, ATP5F1A, HEXIM1, ADAM33, PPARA, ATP5IF1, NUP42, EDA, ESCO1, MTUS1, LSM6, SGK1, PRKD1, CAMK1D, HPSE2, FGFR3, LRRC20, TAMALIN, MMP28, BICRAL, MN1, METTL5, PRDM11, LHX6, LAPTM4A,
PDE6B, ATP5PF, KIF5B, RPL22L1, ITPRIPL2, NDRG3, GMPS, BIN1, CASKIN1, CLEC14A, OSM, BTBD19, FGD4, PHLPP2, ADSL, HMGXB3, ETFDH, MOSPD3, SERPINE2, NETO1, GSDMA, EHBP1L1, DAW1, NEDD4, BRAF,
OTUD6B, PLXNA2, KIF6, RPF2, ESPL1, GRM2, EPB41L4B, HTRA3, RANBP3, BLCAP, C2orf69, PPFIA4, IQSEC1, EPM2AIP1, NRIP3, BCAR3, PCDHGC4, RIC1, DUS3L, PACSIN1, KCND1, ELK1, AFAP1L1, CCL25, ABHD11,
ATP6V0E2, PKDREJ, PTGIR, MED9, MRPL51, SPG21, KIAA0319, NMT2, SLC25A46, HGSNAT, ARHGEF9, PEX7, AEN, AZI2, HECW1, QRFP, LRP11, ANKLE2, MIR129-2, EIF5, NUDT9, CFAP73, GLIPR1, AUH, SCT,
RIPK2, EBPL, ARFIP1, DUSP6, RAB10, GALR3, POPDC3, HECA, COXFA4, PLEKHA1, P2RX2, NUP155, KBTBD4, FAM13B, BET1L, NEDD8, PMEL, SLC7A3, C1QL2, CD72, TWNK, AP1S2, HPGD, EXOG, NDUFB4,
NXPH3, RPL4, GATB, LONRF1, SNHG5, LANCL2, FMN1, SPIDR, DROSHA, C19orf25, ACBD4, RAP2B, PANK3, CLCN5, RORC, ARHGEF1, CD37, KIF20B, RALA, COPS6, POLL, SOX5, REEP2, ESM1, KCNB1,
PPHLN1, EEF1E1, BRPF1, EMP2, MTO1, CDK9, ALDH1L1, ATXN10, GTF2A2, CBLN1, NSFL1C, ARHGAP12, NKPD1, DZANK1, IL12B, NTMT1, SGPP1, MC5R, COA4, GTPBP2, MAGEB3, PTCD2, ZNG1A, CPD, PRDM6,
CAST, LAMP5, PRSS44P, ATXN7L2, NAA10, N4BP2, OASL, SELENOW, LGALS3, BNIP3L, EYA4, INTS11, PCNX1, EMC7, ATAD2B, SNRNP200, ARMCX5, LTB4R2, MCRIP1, ANKRD27, MRPL35, PER2, ATP10A, MYT1L, ORC4,
EMSY, RELN, POFUT4, MLH3, COX11, DET1, DQX1, PMS1, MLXIP, KLHL2, CENATAC, ADO, COPB1, SNHG8, DGCR6, BAK1, LRRC15, CLYBL, PTPN18, FBXO5, HYCC1, MANBA, IL7, PDIA5, IDUA,
PTPRVP, SMNDC1, SAAL1, AIMP1, C1QL4, CCDC39, RETN, MRPS27, MAPDA, PHC3, LDLRAD1, HAS3, GPR45, FAM20B, KRAS, EMC10, CDKN2C, MIR345, LSS, RBKS, ITGB1, CALML5, ENTREP2, NAA25, DUT,
CFP, PIKFYVE, IGF2, PDCD2L, NOL8, RETREG1, MICAL3, CRIP1, EPB41L2, SELENOI, ADPRM, ATXN2L, NYAP1, OR4D2, CNOT1, EXOSC6, PRRX1, DNAAF3, CGGBP1, RAB9A, NGRN, H1-6, DCAF10, CCDC8, ECI1,
ATF4, ATP6V1B1, CNTD1, MRPS26, RAMP3, SHE, C15orf61, RTL5, B3GLCT, ARHGAP19, NTF4, PPM1D, RFXANK, PHF21A, RAB11FIP2, ENTR1, SCN5A, GABRG1, DAND5, FGF12, RBSN, PCDHGC3, NECTIN1, SAMD5, CREB3L1,
NXT1, NUCLEOLIN, ALG6, OR10G4, ARPP19, MAPK3, KATNIP, FZD8, APEX1, NCKAP1L, POU2F1, MC4R, BMX, BLTP1, DAB1, PBXIP1, APBA1, SIL1, CSF1, ARMCX3, GMPR, SLC23A2, CHN1, FRYL, MARCHF3,
PLA2G3, AK1, GDF3, BCLAF1, WASHC3, N4BP3, RCCD1, ENKD1, C5orf52, MKRN3, RNF150, PRMT3, LIMD1, GLMP, LARP7, SLC35G1, GAB3, DARS1, GPR84, CPNE7, PRKCI, PSTK, PRKCB, ARFGAP1, PTCHD4,
SPATA33, CISD3, PIP4K2B, ANKRD40, DCAF12L2, CSTF1, CCAR2, FOXE1, CEBPA, DNM3OS, FAM161B, ASCL2, CCDC51, RUFY1, HADH, FAM110A, RASSF3, PIEZO2, ING1, GGCX, PNKD, ADGRB2, CEP250, RMI1, MYCBP,
NT5C, NAA40, RRM2, ACOT7, KIF18B, EXTL3, ENDOV, POU4F2, CCDC69, BTN2A2, CNMD, CFD, CFAP70, COA3, C10orf88, RPS27A, DOCK1, HYI, CAAP1, PPL, CLDN7, SARAF, CXorf38, RTN2, HHAT,
MARCHF11, GSG1, APEX2, CLIC3, EPOR, HTR3A, PCDH1, HSBP1L1, PRRT4, PCBD2, B4GALT4, CACFD1, ERLIN1, DDX19A, E4F1, ATP2B3, SLC14A1, FKBP14, SNX13, PRDM1, FBXW9, MLKL, CNNM1, FBXO36, SLC27A3,
COX8A, CFAP300, RABGAP1, CSRNP3, SLC7A4, RFX5, DHRS9, SELENOH, SHD, CDPF1, SNCA, PRKAG1, ARRDC3, ADAM1B, SHISA3, FNIP1, EME2, ABCB10, EIF4E3, POLQ, EMC4, APH1A, HSPA1A, MSRB2, ERAP1,
ADGRL1, KIF26A, AP1AR, MPIG6B, RNF103, NDN, SCN11A, C1R, CLGN, CALR, SMS, MRM3, MIX23, PABIR1, GPR156, GUCY1B1, ADORA1, IQCC, MICU1, COL4A2, RND1, MTMR10, ARMCX6, ECSIT, CAPNS1,
DPCD, PEX5, ATP6V0A1, EDN3, HIF1AN, MIR9-2, SLC39A9, PCDHA6, G2E3, PTK2B, IKBKB, POLD3, PNO1, LIPE, ARMC2, CKAP2, MIER1, DMAC2L, KRTAP9-9, MFNG, LYPD6, LRP1B, ADRM1, RBM34, GGA3,
HTT, KCND2, CHST2, NUP188, MAP6D1, RPS28, ANKRD53, CLCN4, PSMA1, COCH, SFPQ, CD47, LRMDA, OR10G2, CALR3, RAB22A, NRDC, MRPS10, CCDC117, MIR598, PHF13, RPRD1A, GOPC, AGO4, SLC22A17,
ANKRD37, CTHRC1, NMBR, H3C1, MIR21, PTPRA, RASSF6, NBN, GLP1R, SLC35B1, FLRT3, REEP4, IL12RB2, GTF2IRD1, RNF187, KPNA1, FERRY3, FBXW2, LRRC75B, DNM1, GARS1, PDK3, NOVA2, OAS1, LINS1,
PINLYP, GPD2, MRPL54, MIR708, SDHD, DUSP3, CPNE8, CHDH, DNAJA2, GFPT1, BMPER, KLHL26, LCA5L, IRF4, NECTIN2, APAF1, MAGED1, PHACTR2, EIF3L, POFUT2, FAM120C, IFNGR2, FAM167A, CAMSAP2, FN1,
ADCY7, HSPA1L, ELP2, LYAR, KMT2A, HEYL, CA14, ADAM8, PORCN, KCNN3, OR2B11, ADI1, GDF9, SLC44A3, SATB1, PTP4A2, RBM22, FTO, CDKL2, PXK, MRPL17, PCNA, RHBDF2, RIPPLY2, NR4A2,
OXLD1, CYLD, INKA2, CSTB, CLEC10A, SEMA3E, MKNK2, ANGPTL2, RPP21, FBXO46, COQ2, HENMT1, ITIH5, LOC100129361, MED16, MCAM, GNG2, NUDCD2, G0S2, AFG3L1P, NUDT16L1, CDC40, MBD6, DTD1, RPL10A,
IL20, GPR141, LPCAT3, SLC41A2, SLC4A4, GRIA3, EPB41L4A, JAM2, NFKBIE, ANAPC16, APOOL, RELA, BAHD1, MPPED2, EFR3B, F2RL1, OR52N4, PTPN5, HIBCH, CHTOP, PEX13, PCDHB12, GPR150, POLR2M, SDCBP,
CLDN8, KIF26B, INTS10, CYRIB, LAMC1, MGST1, INSIG1, MYRF, CCDC90B, MYBL1, ISG20L2, LRRC10, KCTD2, CYTIP, DDX55, LEMD2, MAPK12, KIFBP, RIC3, LSM11, PJA1, DYNLRB1, MED8, MARS1, ITGA2,
BSPRY, MFAP3, CLCA1, EAPP, CEP295, PFDN6, PPM1F, PEX11A, C11orf71, PUS7L, SAXO6, CD180, RNF149, ATP5F1B, CD1D, MTDH, ARFGAP3, AS3MT, DNAJC11, ELF1, CBLN2, RSAD1, PRRC1, BIRC6, C11orf52,
INTS7, PKHD1L1, MORC4, DLL4, MYZAP, ANKHD1, CGNL1, C14orf119, COPZ1, MBD3L2, SAC3D1, KRTAP1-5, GNPAT, BMERB1, PABPC4, HOXD13, DHX33, SCYL1, HLF, KDM5C, DAZAP2, IP6K3, GNS, NCAPG, MED12L,
PRICKLE2, CLEC16A, HSPA4L, ARHGAP30, ACKR5, KIF21A, NAP1L4, COX7A2L, CECR2, EMC8, DGKD, CHRM1, GTF2IRD2, OR2H2, SENP6, SEC23A, RAB5C, PAF1, BRD4, ADAMTSL1, C1QC, RLIM, CYP27A1, SLC17A5, MAD1L1,
GCHFR, NADK, RPS6KA1, RASA2, DPYD, KDM1B, RAD50, CFAP97D1, ERLN, OGT, IL13, RNF168, MRPS30, PDP2, ABAT, GNG10, GNG12, SERTAD2, LGMN, ICMT, LRRC26, NECAP2, SAP130, ADAMTS4, MARCHF9,
LRRC61, IDI1, MIAT, ADAM1A, FBXO39, SIAH1, DERL3, BBS1, PPAT, EXOSC3, AREL1, ANKRD54, HOXC10, NCOA2, LOC102723903, CASP9, CCNH, RTL8A, SMAD5, MED1, DEPDC1B, CHD9, NOD2, ISOC2, PREB,
EXD1, CRCP, BCS1L, FOLR1, PDZRN3, GCC1, SPACA9, ACOT6, ILF3, SLC25A37, SLC35D2, DDX60, RUFY2, SERINC2, PEBP1, MTBP, PRSS56, LARS1, PSMG3, PCDHA7, DGCR2, GJA1, SLC12A5, CEPT1, RALGAPB,
ETHE1, DOCK7, MRM2, MTCL2, MKRN2, PTBP2, PDE1A, GTF2A1, CSNK1A1, RNF151, CDK14, PLSCR3, RPS16, ETNK1, SDR39U1, PROM1, FGFBP3, BID, NBEAL2, ABRAXAS2, EEF1B2, ATAD3A, ISOC1, MCAT, BASP1,
LCMT1, COPS9, POLI, PGM2, MCM8, GRK6, GALNT3, LGI4, CENPW, ARPC1B, LRIG2, HNRNPH3, TEPSIN, DMXL1, GSC, EXOC4, MIR615, KCNK12, SLC22A12, LRIG1, ELMOD2, SHQ1, CYB5D2, IPPK, CFAP45,
ESCO2, PAK1IP1, CEP162, SLC38A7, PGM5, NIPA1, DRC8, LMBRD2, CCDC57, FBXO48, NOPCHAP1, MGME1, BRINP3, PIGM, CDCA7L, NOTUM, RPAP2, GALR1, SMIM1, RBM46, PSD4, ACAD11, NDUFB11, ING3, KLC4,
RTKN, FRMPD1, SAPCD1, SEPTIN1, EIF4G1, IPO8, ISLR, PDZK1IP1, SNORD61, MDH1B, NRG4, KLK10, SOX4, CCDC88A, MINDY3, PMS2, CHGB, ALPK3, RPS27, PROX1, CCDC180, ADAM17, AKAP9, C1orf74, SNTA1,
MTIF3, PPP1R13L, CHCHD3, ENOX1, RANGAP1, ACTL6A, DOCK6, EIF2AK1, LYPLAL1, DHTKD1, MINK1, PRNP, IGSF6, MAPK7, CLSTN1, RFC1, BRAT1, CLDN6, NUDT18, ARAP3, SHISA4, DDX19B, SP2, MITD1, PNPLA2,
C1orf54, ETV2, CABCOCO1, POLD4, STPG3, RPRM, HDLBP, MAN1C1, GIGYF2, SIK3, RADX, PAK1, BRICD5, DR1, ROM1, CENPK, GAREM2, FAIM, POLR3D, OIP5, DIPK1A, RERE, DRC12, NCOA1, MYL4,
EIF3F, RPL35A, MGST3, PARVG, PARM1, BSDC1, ELMOD1, C8orf33, SNHG11, COPS5, INO80C, HNMT, KLHL35, DTNBP1, ARIH2, MEI1, SLC39A8, ALX3, CLNK, GPX1, FBXL7, G3BP1, ACTR10, SLC16A10, IFNE,
MSMB, FBLN5, SOS1, SEH1L, MED28, MAP4K1, SNORA69, CAND2, ADCY5, ERICH1, PABPN1, MOCS3, FOXL1, ATP1A3, CPXM1, MFSD6, RASGEF1B, MGMT, MTERF1, FEZ2, C16orf86, ALDH3A2, GON4L, RXFP4, LAMA4,
CCDC30, IFT74, CFAP58, CHODL, CEP76, DNAJC14, MSX2, NCBP3, INTS6, CHST5, MRPL22, NME3, MOB1A, RBBP9, SEMA3D, DDX39A, FSD2, CACUL1, FOXF2, PRR13, HJV, FIBIN, DNAJC18, CELSR3, MAP3K9,
MTMR2, ARV1, RYR1, SLCO4A1, NDUFA12, DMWD, DCAF12L1, SNRPE, KRT9, SNORD104, LYPLA1, FAM228B, MIR146B, C4orf46, SLIT1, HCRTR1, ACOT11, GDF7, PDLIM5, CYP8B1, LSM1, KYAT3, DXO, PHGDH, DDAH2,
RPL26, RCE1, LGALS3BP, ATRN, NUDT16, EPHA2, SNORD58B, FAM163A, NXT2, NCDN, PLIN3, PPP4R4, SLC35F5, KIFC1, CKS1B, OSBPL7, AKR1B1, RIBC1, COQ10A, APBB3, EEFSEC, ADD2, MATK, NR2F1, NSMF,
NIPBL, SERPINA3, GATA2, SCAMP5, CASKIN2, NPY, CERS2, ATG12, CXCL10, NHSL1, PAIP2, IL17B, NAGS, PSMB1, PAM, RMDN3, ZSWIM9, IL17RA, ALG10B, SLC7A5, MS4A6A, DHX16, NOL12, CAMKV, AGRN,
LRRC4B, PAXX, RPL32, NUP35, GHDC, MCM4, GRIN2D, SNORD37, SLC7A6OS, MSL3B, PCSK2, CFAP210, CARNMT1, DHRS4, GPR18, GALM, NUP58, CERS5, RUSC2, MAPK8IP1, SORCS1, PIK3CG, NIPSNAP2, HOXD8, CRMP1,
GGNBP2, MMP14, SMYD1, RADIL, CEP97, GPM6B, FAM221A, BBS12, PITHD1, SFRP5, CUL1, RAP1GAP, CD300LD, C20orf96, SEMA5B, SDC2, PCSK9, GRK3, ATG16L1, PLCB1, EMP1, APEH, FAM117A, SIGLEC10, CDCA7,
G6PC3, RECQL, ELAVL1, DOC2B, BARD1, ADARB1, GNMT, AMN1, PON3, CTSW, CCNT1, SLC25A26, RAB38, SLC6A3, CEP78, PDIK1L, GTF2A1L, SCML2, FZD9, RYK, PDZD8, MTMR9, SPECC1, POU3F3, MTA1,
MIR301B, ISCA1, KIF2A, MLLT3, GRK5, ACVR1B, H2BC27P, KRTAP9-1, LY96, HSP90B1, CXCL12, PCDHGA8, LONP1, MTMR1, RTCA, COPS4, CDH18, SH2D3C, MTMR7, CDKN1C, RRP9, PTRHD1, HYLS1, RAB12, CLPB,
NUDC, HAUS4, MPHOSPH6, CCDC141, HOXA7, SLC25A2, COX6A1, RPS17, ENPP4, PCDHB2, APOLD1, PI4KA, RPP25, IMMP1L, NEFH, ANXA7, COQ6, NTNG2, PIAS3, PRCC, LIG3, MIR190B, EIF4A1, MBP, BARHL1,
CTNNBL1, CD48, RNF185, PHLDB1, MRAS, MMGT1, CHIC1, DPP4, CCDC148, NDUFS3, SERINC5, RTN4RL1, CDKL1, CWF19L2, NME5, BCL9L, IGHMBP2, CENPN, ADRA1D, B4GALNT1, CEP104, RCOR1, RNF13, DACT3, C2orf76,
NDUFA8, SLC24A1, LIN37, RAB6B, NUP88, SAE1, MATN4, DRAXIN, CORO2A, ATP5PO, KHDC3L, DIS3, B3GNT9, INTS1, MRPL33, CHUK, HM13, ASB6, OLIG3, KCNK4, LYRM1, LYL1, RFNG, PRKCZ, MARCHF4,
RBCK1, LDAH, SLC48A1, DLX2, MPV17L, CD70, MRPL46, CNFN, POLR3E, PHPT1, SMG5, RSRC1, LPP, GPRIN3, DIPK2A, PLXNB3, SLC7A6, CD82, PPM1E, DCAF12, HAUS5, DCP1A, GPR62, SMIM11, CTSC,
BORCS8, CD276, CLDN3, ANKRD39, ATF5, AIRE, GRHL1, MATN2, SART1, RAB3D, RFK, GPR180, ACTR3, CDC27, CALCB, SNX30, IGF2BP1, ERG28, HSD17B1, GDPD3, PDIA2, LRPAP1, GK5, GANC, ASB4,
NAP1L3, CDH1, IP6K1, IL36R, CDIP1, MMP11, RAD51C, BATF, ABHD2, ANKMY2, PCF11, SFSWAP, CMPK2, SNORD99, ASB7, SNX6, ME2, CHP1, SGSH, CR2, MAP4K3, DGKH, OLIG1, RWDD2B, IDH3A,
SERPINB8, DONSON, MMAA, SOX13, ITIH1, PIGK, PRAM1, KIZ, SP8, MYO7A, INHBE, RBMS1, OMA1, PLIN5, AGO2, PPP2R2D, PSPC1, RALGPS1, SPAG5, PCDH9, SFXN4, GLOD4, CLK2, RAG1, ANXA5,
MIR425, SCAPER, CUL4A, KLHL29, EVI2B, OR10S1, GLIPR2, CUL5, MGAT3, CSTA, ARNT2, RHEB, ARMCX1, RIPOR2, SETDB2, DNMT3B, ANXA9, SPDL1, CHD5, GPANK1, P3H2, MYBPHL, PRRG4, LYRM9, HLTF,
ANAPC4, AMIGO3, PRMT8, IL18BP, EYA1, KCNA3, MIEF2, DNAJC8, MTRF1, SCARB2, LAPTM5, PGAP2, RBMXL1, CFAP20, ANGPTL7, MIR432, HNRNPDL, CCNG2, EIF5A2, NDST4, SKIC2, CSNK1G2, HSD11B2, FGFRL1, MIR126,
KCNK13, BEND7, BIN3, PRSS27, SP9, PCLAF, NCAPH2, RTEL1, PPA1, NEK5, GOLGA7, RAPGEFL1, KDM8, CTBP2, ABHD17A, ARHGAP4, EMG1, SPC24, SNIP1, RNF180, RFESD, PRDM8, MRPL36, CTPS1, PRDX3,
MBIP, ALKBH1, PTRH1, MIR424, NT5M, OBSL1, LOC101928761, HIC2, NAA15, DACH2, ALS2, GIMAP3P, SLC12A4, DCPS, HMX2, PDXDC1, KLHL17, C15orf62, KLF2, SP1, PSMD11, CORIN, CRLF1, PARP16, MARF1,
CIAO2B, JPH1, CCDC77, NR3C2, SMPD3, CPSF1, EXPH5, IDO1, MUCL3, SACS, PPCS, RGN, ARHGAP28, LBR, H2AC21, LMO1, CNOT4, CMKLR1, GALP, MNX1, MTHFS, NVL, ASPHD2, NTN5, FAM204A,
POLD1, ARL2, ADA, HOXA6, GAL3ST2, CYBRD1, CIAO2A, NAPG, AP1S1, EFNB1, CAV1, C8orf34, RBM14, CRABP2, DES, PCDHGA2, SETDB1, MACROH2A2, ELK4, BTNL10P, RPL24, LRP2, METAP2, SAMD4A, KCNQ4,
GM2A, EML3, FANCB, EXOC6B, OTX1, RANBP9, PALM2AKAP2, SLC24A2, SLCO5A1, ENDOD1, FLCN, AMIGO1, DCTN1, RNASE12, FZD6, GIT1, AMPD2, GATA3, RBM17, CPNE2, SCRT2, SGK3, MAP3K3, FRMD5, MED30,
CXXC4, KASH5, SEMA4D, MAGOH, MRPL42, PPP1R1B, RUNDC3B, GNL3L, KCNF1, CR1L, SNX14, AKAP10, APCDD1, RTP4, PSMC3IP, KCNG2, SMPD1, NEURL3, RFX4, PLEKHA3, ARL6IP5, JMJD6, B4GALT6, ASNSD1, PPP1R3F,
NRP1, CHAC1, RPL34, COX6C, CENPT, MTUS2, POPDC1, RIOK1, IFITM10, OTUD3, JADE2, GPA33, DRC9, LRP12, PFAS, MED22, RDH5, MIR466, INTS6L, IFI27L1, NAIP, PPFIA2, TLNRD1, RASGRF2, PLCD1,
COL8A1, BAG2, RTL6, MRPL1, LRRK2, ONECUT2, LRRC39, MCTP2, LRGUK, PIGX, ABHD5, SOX17, INTS12, MOB3C, PRKAR1B, SC5D, ADH5, MND1, RPUSD1, AFG1L, ATP6V1A, IBTK, CMTM7, EIF2A, FRG1,
PRDX2, RNF8, PAQR7, KDF1, GLUD1, SLC25A12, CEP128, CELF6, NUP50, PTH2R, PTHLH, SH3BP2, SLC16A12, RILPL2, CYP7B1, ARHGEF5, AARS1, PHF10, FNIP2, FASTKD3, SETBP1, HLX, IL17RC, IL40, CDCA5,
ATM, ANKRD63, SGSM3, ATP9A, SIKE1, INO80D, RNF44, ENGASE, PLS3, ATG4B, CSTPP1, APLP2, RC3H1, G3BP2, MYO9B, GPR155, ANKIB1, SEM1, IER5L, CELSR1, LUC7L2, MTG2, AREG, NOSTRIN, CLCC1,
RNF40, DPH3, IL18RAP, FBXO34, SCAF1, NNT, GPN3, AUP1, FBXW7, RGS11, NDUFV2, NXPH4, MAEA, AICDA, ITPKA, BTBD8, GCSH, CZIB, SLC30A5, FLII, IL15RA, CEP164, NTN1, SERPINA1, SNX2,
NOP16, MTMR14, SLC25A39, SLC1A4, GJD3, AADAT, LEMD1, PSME1, HEXIM2, ARAP2, SLC67A2, SMCP, BAIAP2L1, CBX1, DPY19L2, GANAB, ALDH9A1, FILIP1, LYZL4, MOGS, SMAD4, KANK2, SCMH1, ARID5A, PDCD6,
CCNB1, ABI2, SDHC, DOCK10, PRPF31, AFAP1, MRPS15, PYGB, RAI14, GEMIN4, LRRC41, ARPC4, MRPS14, COL9A2, SCNN1G, H2AC25, BRSK2, CRACR2A, NAIF1, SFT2D2, GSTZ1, FBXW11, ESS2, ADAMTS12, EPHB3,
QTRT1, DCAF7, GOLM1, GPR108, SORCS2, SIGLEC1, SOX14, CCDC34, NUDCD3, GMFB, S100PBP, ABHD8, AKAP11, RAB11FIP3, TRIR, HBQ1, GSTA4, NEIL2, CLCN2, ACAT1, FAM111A, NUSAP1, ERC1, FLI1, PHF20,
CDH3, SLC38A2, SAV1, RSU1, ABCG4, DHX30, MMP8, SIK1, CABYR, SLC4A2, SDE2, BMAL1, LAMTOR5, NTRK3, RNF34, PMEPA1, HBB, PDLIM3, CACNB3, CENPU, FBL, IGF1, MPHOSPH8, HTR6, BRWD3,
GLI3, MMP2, LRRC36, CCIN, CFAP44, PLEKHA5, RPS6KB2, DRC4, MRPL4, H2AC4, MRPL57, CDCA3, COMMD5, BEND4, JTB, PFKL, ACBD5, EIF2B5, HDHD5, CAMK4, FTSJ3, PCDHA11, ITGB1BP1, CDC14B, AIFM2,
CA9, DNAJB14, HELQ, NOL4, DIO2, PRDM9, DDX52, SNX20, CAPN5, H2AZ2, CCRL2, CEP152, RPS9, SKIDA1, JMJD4, KIF23, SIRT3, CNTNAP1, RRP36, RHOQ, CDK11B, MRPS16, RUMY1, ELOVL5, ARHGAP6

Gene set: H3K4me3_megakaryocyte_mm9_1
